Organism: Canis lupus familiaris
Source: Gene Ontology annotations
Aspect: biological process
Evidence codes: IEA electronic annotation

Genes annotated directly (1):
- HES5 (hes family bHLH transcription factor 5): involved in, IEA

GO term: negative regulation of inner ear receptor cell differentiation
Any process that stops, prevents or reduces the frequency, rate or extent of inner ear receptor cell differentiation.
Identifier: GO:2000981
Synonyms: negative regulation of inner ear hair cell differentiation
Parent terms: is a negative regulation of mechanoreceptor differentiation; is a regulation of inner ear receptor cell differentiation
Regulates: negatively regulates inner ear receptor cell differentiation
